actin cortical patch organization
Drosophila melanogaster, Gene Ontology annotations

A process that is carried out at the cellular level and results in the assembly, arrangement of constituent parts, or disassembly of an actin cortical patch, a discrete actin-containing structure found at the plasma membrane in cells, at sites of endocytosis.

Identifier: GO:0044396
Synonyms: actin cortical patch organisation
Parent terms: is a cellular component organization; part of cortical actin cytoskeleton organization
Aspect: biological process
Evidence codes: IBA biological aspect of ancestor

Genes annotated directly (2):
- Arpc2 (Actin-related protein 2/3 complex, subunit 2): involved in, IBA
- Arp3 (Actin-related protein 3): involved in, IBA
